# choline metabolic process

Organism: Macaca mulatta
Source: Gene Ontology annotations
Aspect: biological process
Evidence codes: IBA biological aspect of ancestor; IEA electronic annotation

The chemical reactions and pathways involving choline (2-hydroxyethyltrimethylammonium), an amino alcohol that occurs widely in living organisms as a constituent of certain types of phospholipids and in the neurotransmitter acetylcholine.

Genes annotated directly (5):
- ACHE (acetylcholinesterase): involved in, IBA
- DMGDH (dimethylglycine dehydrogenase): involved in, IEA
- ALPL (alkaline phosphatase, biomineralization associated): involved in, IEA
- BCHE (butyrylcholinesterase): involved in, IBA
- ENPP6 (ectonucleotide pyrophosphatase/phosphodiesterase 6): involved in, IBA; IEA

Identifier: GO:0019695
Synonyms: choline metabolism
Parent terms: is a metabolic process
Child terms with annotated genes: choline catabolic process (1)
